Compound: Epitestosterone
Species: Homo sapiens
Database: DSigDB
Evidence: PubChem bioassay activity

Targets (3):
- AR (androgen receptor): Potency 0.0008 uM; Ratio Potency (uM) 0.00189959 uM; Potency 0.0021 uM
- ESR1 (estrogen receptor 1): Potency 0.0047 uM; Potency 6.007 uM; Ratio Potency (uM) 9.15311 uM
- NR3C1 (nuclear receptor subfamily 3 group C member 1): Potency 4.2527 uM
